Organism: Caenorhabditis elegans
Source: WormBase phenotype annotations

Genes whose perturbation gives this phenotype (18):
- chca-1: (RNAi) WBPaper00054565
- K08A8.4 (ncRNA): (allele) WBPaper00032241
- pcs-1 (Glutathione gamma-glutamylcysteinyltransferase): (allele) WBPaper00036020
- max-2 (Serine/threonine-protein kinase max-2;non-specific serine/threonine protein kinase): (allele) WBPaper00035583
- jnk-1 (Stress-activated protein kinase jnk-1): (allele) WBPaper00004889
- mlk-1 (Mitogen-activated protein kinase kinase kinase mlk-1): (allele) WBPaper00024218
- mek-1 (Dual specificity mitogen-activated protein kinase kinase mek-1): (allele) WBPaper00032241
- pmk-1 (Mitogen-activated protein kinase pmk-1): (allele) WBPaper00024218
- kgb-1 (GLH-binding kinase 1): (allele) WBPaper00024218
- hmt-1 (Heavy metal tolerance factor 1): (allele) WBPaper00036020
- mig-2 (Ras-related C3 botulinum toxin substrate 1;Signal recognition particle protein): (allele) WBPaper00035583
- W09D6.9 (ncRNA): (allele) WBPaper00036020
- pgp-5 (P-GlycoProtein related): (allele) WBPaper00031023
- nlg-1 (Carboxylesterase type B domain-containing protein;Neuroligin-1): (allele) WBPaper00035615
- K08A8.8 (ncRNA): (allele) WBPaper00032241
- sek-1 (Dual specificity mitogen-activated protein kinase kinase sek-1): (allele) WBPaper00024218
- cutc-1: (RNAi) WBPaper00032127
- shc-1 (SHC-transforming protein homolog 1): (allele) WBPaper00032241; (allele) WB:WBVar00250696

Phenotype: copper hypersensitive
Animals respond to copper at a lower concentration or a shorter exposure compared to control animals.
Identifier: WBPhenotype:0000593
Parent terms: is a copper response variant; is a chemical hypersensitive
